# enteric smooth muscle cell differentiation

Organism: Homo sapiens
Source: Gene Ontology annotations
Aspect: biological process
Evidence codes: IEA electronic annotation; ISS sequence or structural similarity

The process in which a relatively unspecialized cell acquires specialized features of a smooth muscle cell of the intestine.

Genes annotated directly (1):
- EDNRB (endothelin receptor type B): involved in, ISS; IEA

Identifier: GO:0035645
Synonyms: intestinal smooth muscle cell differentiation
Parent terms: is a smooth muscle cell differentiation; part of digestive tract development
